# pleural tuberculosis

Organism: Danio rerio
Source: Alliance of Genome Resources disease annotations
Evidence codes: IEA electronic annotation

An extrapulmonary tuberculosis that results in lymphocyte-predominant exudative pleural effusion, located in pleura. This results from an allergic response to tuberculoprotein causing the permeabiltity of the pleural vasculature to alter leading to a sub-pleural caseous focus rupture into the pleural sac.

Associated genes (14):
- ada (adenosine deaminase): marker via orthology, IEA based on ADA (Hsa)
- ada2a (adenosine deaminase 2a): marker via orthology, IEA based on ADA2 (Hsa)
- ada2b (adenosine deaminase 2b): marker via orthology, IEA based on ADA2 (Hsa)
- ccl39.6 (chemokine (C-C motif) ligand 39, duplicate 6): marker via orthology, IEA based on CCL22 (Hsa)
- ccr11.1 (chemokine (C-C motif) receptor 11.1): marker via orthology, IEA based on CCR5 (Hsa) | implicated via orthology, IEA based on CCR2 (Hsa)
- ccr2 (C-C motif chemokine receptor 2): implicated via orthology, IEA based on CCR2 (Hsa) | marker via orthology, IEA based on CCR5 (Hsa)
- foxp3a (forkhead box P3a): marker via orthology, IEA based on FOXP3 (Hsa)
- foxp3b (forkhead box P3b): marker via orthology, IEA based on FOXP3 (Hsa)
- il1b (interleukin 1, beta): implicated via orthology, IEA based on IL1B (Hsa)
- il1fma (interleukin-1 family member A): implicated via orthology, IEA based on IL1RN (Hsa)
- mmp9 (matrix metallopeptidase 9): marker via orthology, IEA based on MMP9 (Hsa)
- tlr4ba (toll-like receptor 4b, duplicate a): marker via orthology, IEA based on TLR4 (Hsa)
- tnca (tenascin Ca): marker via orthology, IEA based on TNC (Hsa)
- tncb (tenascin Cb): marker via orthology, IEA based on TNC (Hsa)

Identifier: DOID:106
Synonyms: Pearly disease; pleural tuberculoses; tuberculosis of pleura; tuberculous pleurisy; tuberculous pleurisy in primary progressive tuberculosis; tuberculous pleuritis
Parent terms: is a extrapulmonary tuberculosis; is a allergic disease; is a pleural disease; is a Respiratory Tract Infections
